# carbon-nitrogen lyase activity

Organism: Homo sapiens
Source: Harmonizome dataset GO Molecular Function Annotations 2015
Set type: molecular function

Catalysis of the release of ammonia or one of its derivatives, with the formation of a double bond or ring. Enzymes with this activity may catalyze the actual elimination of the ammonia, amine or amide, e.g. CH-CH(-NH-R) = C=CH- + NH2-R. Others, however, catalyze elimination of another component, e.g. water, which is followed by spontaneous reactions that lead to breakage of the C-N bond, e.g. L-serine ammonia-lyase (EC:4.3.1.17), so that the overall reaction is C(-OH)-CH(-NH2) = CH2-CO- + NH3, i.e. an elimination with rearrangement. The sub-subclasses of EC:4.3 are the ammonia-lyases (EC:4.3.1), lyases acting on amides, amidines, etc. (EC:4.3.2), the amine-lyases (EC:4.3.3), and other carbon-nitrogen lyases (EC:4.3.99). (Gene Ontology, GO_0016840)

Genes (9):
- SRR (serine racemase)
- SDSL (serine dehydratase like)
- PAM (peptidylglycine alpha-amidating monooxygenase)
- ADSL (adenylosuccinate lyase)
- FTCD (formimidoyltransferase cyclodeaminase)
- HAL (histidine ammonia-lyase)
- ASL (argininosuccinate lyase)
- APMAP (adipocyte plasma membrane associated protein)
- SDS (serine dehydratase)

Link: http://amigo.geneontology.org/amigo/term/GO:0016840
